# vacuole fusion, non-autophagic (GO:0042144)

Organism: Saccharomyces cerevisiae
Source: YeastEnrichr library GO Biological Process 2018
Set type: genes annotated to a Gene Ontology biological process

Genes (34):
- BPT1 (ATP-binding cassette bilirubin transporter BPT1)
- CLN3 (cyclin CLN3)
- CMD1 (calmodulin)
- IVY1 (Ivy1p)
- NYV1 (Nyv1p)
- OPT2 (Opt2p)
- PAH1 (phosphatidate phosphatase PAH1)
- PBI2 (Pbi2p)
- PEP3 (tethering complex subunit PEP3)
- PEP5 (tethering complex subunit PEP5)
- PFA3 (palmitoyltransferase PFA3)
- PHO80 (Pho80p)
- SEC17 (alpha-soluble NSF attachment protein SEC17)
- SEC18 (AAA family ATPase SEC18)
- SWF1 (palmitoyltransferase SWF1)
- TRX1 (thioredoxin TRX1)
- TRX2 (thioredoxin TRX2)
- VAC8 (protein anchor VAC8)
- VAM10 (Vam10p)
- VAM3 (SNAP receptor VAM3)
- VAM6 (Vam6p)
- VAM7 (Vam7p)
- VPS16 (tethering complex subunit VPS16)
- VPS3 (CORVET complex subunit VPS3)
- VPS33 (tethering complex ATP-binding subunit VPS33)
- VPS41 (Vps41p)
- VTC1 (Vtc1p)
- VTC2 (vacuolar transporter chaperone)
- VTC3 (vacuolar transporter chaperone)
- VTC4 (Vtc4p)
- VTI1 (v-SNARE protein VTI1)
- YCF1 (ATP-binding cassette glutathione S-conjugate transporter YCF1)
- YHR138C (uncharacterized protein)
- YKT6 (palmitoyltransferase YKT6)
